Set: PMC2836783__F2
Species: Homo sapiens
Database: Harmonizome dataset PFOCR Pathway Figure Associations 2023
Description: CD62L regulation by T-cell receptor (TCR) stimulation and Gc-cytokines (Pathway Figure Optical Character Recognition, )
Study: PMC2836783
Link: https://pfocr.wikipathways.org/figures/PMC2836783__F2.html
Set type: pathway

Genes (12):
ADAM17, CCR7, FOXO1, FYN, IL15, IL2, IL7R, KLF2, LCK, MTOR, SELL, ZAP70
